# filamentous growth

Organism: Candida parapsilosis CDC317
Source: Gene Ontology annotations
Aspect: biological process
Evidence codes: IMP mutant phenotype

The process in which a multicellular organism, a unicellular organism or a group of unicellular organisms grow in a threadlike, filamentous shape.

Genes annotated directly (1):
- OLE1 (stearoyl-CoA 9-desaturase): acts upstream of or within, IMP PMID:20974817

Identifier: GO:0030447
Parent terms: is a growth
Child terms with annotated genes: filamentous growth of a population of unicellular organisms (1)
